Organism: Schizosaccharomyces pombe
Source: PomBase single-locus phenotype annotations
Further genes annotated only to more specific terms: 1361

Genes whose perturbation gives this phenotype (75):
- cut1 (separase): cut1delta (deletion, cell growth assay) PMID:8978688
- wtf9 (wtf antidote-like meiotic drive suppressor Wtf9): wtf9-GFP::GBP-DUB (other, Ectopic, cell growth assay) PMID:38097609
- sfc6 (transcription factor TFIIIC subunit Sfc6): sfc6delta (deletion, cell growth assay) PMID:10906331
- emc3 (protein Emc3): emc3delta (deletion, microscopy) PMID:23697806
- atb2 (tubulin alpha 2): atb2-1212 (nucleotide_mutation, Not assayed or wild type, cell growth assay) PMID:9658169
- pas1 (cyclin Pas1): pas1delta (deletion, microscopy) PMID:23697806
- mis19 (protein Mis19): mis19delta (deletion, microscopy) PMID:24774534; kis1-1 (amino_acid_mutation, Not assayed or wild type, cell growth assay) PMID:25375240
- tif471 (translation initiation factor eIF4G): tif471delta (deletion, cell growth assay) PMID:12581158
- stt4 (1-phosphatidylinositol 4-kinase Stt4): stt4delta (deletion, Other) PMID:28784611
- acr1 (RNA polymerase I upstream activation factor complex subunit Acr1): acr1delta (deletion, cell growth assay) PMID:18362178
- zas1 (transcription regulator Zas1): zas1delta (deletion, cell growth assay) PMID:29735745
- rpp102 (ribosomal protein P1): rpa3- (unknown, Not assayed or wild type, cell growth assay) PMID:2325655
- wtf10 (wtf antidote-like meiotic drive suppressor Wtf10): wtf10-GFP::GBP-DUB (other, Ectopic, cell growth assay) PMID:38097609
- wtf21 (wtf meiotic drive antidote-like Wtf21): wtf21-GFP::GBP-DUB (other, Ectopic, cell growth assay) PMID:38097609
- txc1 (poteasome interacting protein Txc1): txc1delta (deletion, microscopy) PMID:23697806
- cys11 (cysteine synthase): cys11delta (deletion, cell growth assay) PMID:18662319
- art1 (arrestin-related substrate adaptor for RhoGEF, Art1): art1delta (deletion, microscopy) PMID:23697806
- cnx1 (calnexin Cnx1): cnx1::ura4+ (disruption, Not assayed or wild type, cell growth assay) PMID:7876257
- mis13 (MIS12/MIND complex Mis13/Dsn1): mis13delta (deletion, cell growth assay) PMID:15502821
- css1 (inositol phosphosphingolipid phospholipase C Css1): css1-2 (amino_acid_mutation, Not assayed or wild type, microscopy) PMID:11514435
- fxn1 (frataxin): fxn1delta (deletion, cell growth assay) PMID:23115244
- wtf13 (wtf meiotic drive antidote Wtf13;wtf meiotic drive poison Wtf13): wtf13-antidote-GFP::GBP-DUB (other, Ectopic, cell growth assay) PMID:38097609
- mug113 (protein mug113): mug113delta (deletion, microscopy) PMID:23697806
- alp4 (gamma tubulin complex GCP2 subunit Alp4): alp4-1891 (unknown, Not assayed or wild type, cell growth assay) PMID:15280226; alp4delta1-238 (partial_amino_acid_deletion, Not assayed or wild type, cell growth assay) PMID:17486116
- wtf5 (wtf antidote-like meiotic drive suppressor Wtf5): wtf5(73-142)-swap-wtf10(73-142)-GFP::GBP-DUB (other, Ectopic, cell growth assay) PMID:38097609; wtf5-I76K-GFP::GBP-DUB (other, Ectopic, cell growth assay) PMID:38097609; wtf5-E91A-GFP::GBP-DUB (other, Ectopic, cell growth assay) PMID:38097609; 1 more
- cam1 (calmodulin): cam1-E4 (amino_acid_mutation, Overexpression, cell growth assay) PMID:7657644; cam1-E3 (amino_acid_mutation, Overexpression, cell growth assay) PMID:7657644; cam1-E0 (amino_acid_mutation, Overexpression, cell growth assay) PMID:7657644
- sos7 (protein sos7): sos7delta (deletion, cell growth assay) PMID:22711988
- clr4 (histone lysine H3-K9 methyltransferase (Suv39) Clr4): clr4delta (deletion, Flow cytometry data) PMID:32269268
- alp16 (gamma tubulin complex GCP6 subunit Alp16): alp16delta (deletion, cell growth assay) PMID:12134075
- uap56 (TREX complex subunit, ATP-dependent RNA helicase Uap56): uap56delta (deletion, cell growth assay) PMID:15990877
- mre11 (Mre11 nuclease): mre11-D65N (amino_acid_mutation, Not assayed or wild type, cell growth assay) PMID:9826747; mre11delta (deletion, cell growth assay) PMID:9826747; rad32-1 (amino_acid_mutation, Not assayed or wild type, cell growth assay) PMID:9826747; 1 more
- alg11 (GDP-Man:Man3GlcNAc2-PP-Dol alpha-1,2-mannosyltransferase Alg11): alg11delta (deletion, cell growth assay) PMID:11015724
- SPOM_SPBC18E5.10 (Fe-sulfur cluster assembly protein): SPBC18E5.10delta (deletion, microscopy) PMID:23697806
- mei3 (meiosis inducing protein Mei3;protein Mei3): mei3+ (wild_type, Overexpression, cell growth assay) PMID:3034608
- mis6 (centromere connector protein mis6): mis6-302 (amino_acid_mutation, Not assayed or wild type, cell growth assay) PMID:9230309
- stm1 (G-protein-coupled receptor Stm1): stm1+ (wild_type, Overexpression, microscopy) PMID:17346842
- nse1 (Smc5-6 complex ubiquitin-protein ligase E3 subunit Nse1): nse1-15 (partial_amino_acid_deletion, Not assayed or wild type, cell growth assay) PMID:21976700
- orc1 (origin recognition complex subunit Orc1): orc1delta::ura4+ (disruption, Null, cell growth assay) PMID:7502077
- nuc1 (DNA-directed RNA polymerase I core subunit Nuc1): nuc1delta (deletion, cell growth assay) PMID:2854522
- sec3 (exocyst complex subunit Sec3): sec3delta (deletion, cell growth assay) PMID:22768263
- ptp4 (phosphatidate cytidylyltransferase Ptp4): ptp4delta (deletion, microscopy) PMID:36695178
- ubc4 (ubiquitin-conjugating enzyme Ubc4): ubc4-delta1-87 (partial_amino_acid_deletion, Not assayed or wild type, cell growth assay) PMID:12724408
- ppt1 (para-hydroxybenzoate--polyprenyltransferase Ppt1): ppt1delta (deletion, cell growth assay) PMID:11092853
- mso1 (exocytic docking protein Mso1): mso1delta (deletion, microscopy) PMID:23697806
- pcp1 (gamma tubulin complex linker, pericentrin/kendrin Pcp1): pcp1-18 (amino_acid_mutation, Not assayed or wild type, cell growth assay) PMID:19942852; pcp1-15 (amino_acid_mutation, Not assayed or wild type, cell growth assay) PMID:19942852
- rga7 (Rho-type GTPase-activating protein Rga7): rga7delta (deletion, microscopy) PMID:23697806
- rpp202 (ribosomal protein P2): rpa4- (unknown, Not assayed or wild type, cell growth assay) PMID:2325655
- wtf18 (wtf antidote-like meiotic drive suppressor Wtf18): wtf18-GFP::GBP-DUB (other, Ectopic, cell growth assay) PMID:38097609
- spo20 (phosphatidylinositol/phosphatidylcholine transfer protein Spo20): spo20-H6 (amino_acid_mutation, Not assayed or wild type, cell growth assay) PMID:15569158
- wtf4 (wtf meiotic drive antidote Wtf4;wtf meiotic drive poison Wtf4): wtf4-antidote-GFP::GBP-DUB (other, Ectopic, cell growth assay) PMID:38097609
- cdc2 (cyclin-dependent protein kinase Cdk1/Cdc2): cdc2-P248L (amino_acid_mutation, Not assayed or wild type, microscopy) PMID:2674650
- ulp2 (SUMO deconjugating cysteine peptidase Ulp2): ulp2delta (deletion, cell growth assay) PMID:24818994
- rho1 (Rho family GTPase Rho1): rho1-G15V (amino_acid_mutation, Overexpression, cell growth assay) PMID:8887550
- cut2 (securin cut2): cut2-364 (partial_amino_acid_deletion, Not assayed or wild type, microscopy) PMID:8978688
- taf5 (transcription initiation factor TFIID subunit 5): taf5delta3-256 (partial_amino_acid_deletion, Not assayed or wild type, cell growth assay) PMID:9224658; taf5delta408-490 (partial_amino_acid_deletion, Not assayed or wild type, cell growth assay) PMID:9224658; taf5delta (deletion, cell growth assay) PMID:9224658; 9 more
- top2 (DNA topoisomerase II): top2-250(cs) (unknown, Not assayed or wild type, cell growth assay) PMID:3040264; top2delta (deletion, cell growth assay) PMID:1658625
- cnp3 (centromere protein): cnp3delta (deletion, cell growth assay) PMID:19758558
- dld1 (dihydrolipoamide dehydrogenase Dld1): dld1delta (deletion, cell growth assay) PMID:9366254
- rad50 (DNA repair protein Rad50): rad50delta (deletion, cell growth assay) PMID:11726502
- acb1 (acyl-coenzyme A binding protein): acb1delta (deletion, Other) PMID:35658118
- wtf23 (wtf meiotic drive antidote Wtf23;wtf meiotic drive poison Wtf23): wtf23-antidote-GFP::GBP-DUB (other, Ectopic, cell growth assay) PMID:38097609
- pck2 (protein kinase C Pck2): pck2delta (deletion, microscopy) PMID:23697806
- abo1 (ATPase histone chaperone Abo1): abo1delta (deletion, Flow cytometry data) PMID:32269268
- gtb1 (gamma-tubulin): gtb1-85 (amino_acid_mutation, Not assayed or wild type, cell growth assay) PMID:15280226; gtb1-93 (amino_acid_mutation, Not assayed or wild type, cell growth assay) PMID:15280226
- cyb502 (cytochrome b5): cyb502delta (deletion, microscopy) PMID:23697806
- wtf19 (wtf meiotic drive antidote Wtf19;wtf meiotic drive poison Wtf19): wtf19-antidote-GFP::GBP-DUB (other, Ectopic, cell growth assay) PMID:38097609
- ubp10 (ubiquitin C-terminal hydrolase Ubp10): ubp10delta (deletion, microscopy) PMID:23697806
- alp1 (tubulin-specific chaperone cofactor D Alp1): alp1delta (deletion, cell growth assay) PMID:9450991
- pkd2 (plasma membrane TRP-like calcium ion channel Pkd2): pkd2+ (wild_type, Knockdown, cell growth assay) PMID:15537393
- wtf16 (wtf antidote-like meiotic drive suppressor Wtf16): wtf16-GFP::GBP-DUB (other, Ectopic, cell growth assay) PMID:38097609
- spc7 (outer kinetochore KNL network protein, KNL-1 family member, blinkin, Spc7): spc7delta (deletion, cell growth assay) PMID:15371542
- fta2 (CENP-P family protein Fta2): fta2delta (deletion, cell growth assay) PMID:16855021
- cig2 (G1/S-specific B-type cyclin Cig2): cig2+ (wild_type, Overexpression, microscopy) PMID:12093738
- cut7 (kinesin-5 family plus-end directed microtubule motor, bimC subfamily Cut7): cut7-24 (amino_acid_mutation, Not assayed or wild type, cell growth assay) PMID:29167352; cut7-22 (amino_acid_mutation, Not assayed or wild type, cell growth assay) PMID:29167352; cut7-21 (amino_acid_mutation, Not assayed or wild type, cell growth assay) PMID:29167352; 2 more
- uba1 (ubiquitin-activating enzyme E1): uba1delta (deletion, cell growth assay) PMID:9168469

Phenotype: inviable vegetative cell
A cell phenotype in which a cell is inviable in the phase of the life cycle during which wild type cells undergo vegetative growth.
Identifier: FYPO:0001489
Synonyms: inviable cell during vegetative growth; lethal in vegetative cell
Parent terms: is a inviable cell; is a cellular physical quality phenotype during vegetative growth
Child terms with annotated genes: cut (154); inviable after spore germination (836); vegetative cell lysis (119); inviable small vegetative cell (32); inviable vegetative cell with normal cell morphology (71); inviable swollen elongated vegetative cell (31); inviable swollen vegetative cell (27); inviable vegetative cell with abnormal cell shape (824); inviable septated vegetative cell with abnormal cell morphology (59); inviable aseptate vegetative cell (76); inviable vegetative cell with fragmented nuclear envelope during mitotic telophase (1); inviable vegetative cell with cell death during mitosis (3); inviable mononucleate vegetative cell (92)
